CEE321
Homo sapiens, Probes & Drugs

Targets (6):
- JAK2 (Janus kinase 2): inhibitor; biochemical pActivity 7.32
- GSK3B (glycogen synthase kinase 3 beta): biochemical pActivity 6.42
- TYK2 (tyrosine kinase 2): inhibitor; biochemical pActivity 7.3
- MAP4K4 (mitogen-activated protein kinase kinase kinase kinase 4): biochemical pActivity 6.96
- JAK1 (Janus kinase 1): biochemical pActivity 5.63; cellular pActivity 7.27
- JAK3 (Janus kinase 3): inhibitor; biochemical pActivity 7.23
